Organism: Homo sapiens
Source: ChEA3 tissue library, prostate
Content: genes co-expressed with the factor in samples of this tissue

Co-expressed genes (300):
CLDN5, BCL6B, CCL15-CCL14, CDH5, ACVRL1, CLEC14A, TCN2, PECAM1, CETP, TEK, CARD16, ICAM2, LRRC17, SLC25A6P4, RP11-10D7.5, RPL15P21, OR1L8, RP1-290F12.3, TRAV8-5, WI2-2334D6.1, MMRN1, RP1-101K10.4, FTLP15, AKR1B1P7, RP11-61K20.1,
RPL7AP64, RAB11AP1, FTLP5, CTD-2046J7.1, ZNF705B, OR4C46, CTD-2302E22.1, RP11-793I11.1, RPL23AP41, ECSCR, FABP5P10, ATP5PBP6, GUSBP8, HMGB1P29, RPS7P13, AC004692.5, RP3-399J4.2, UBBP5, RPL12P39, RPL7P56, AP000281.1, MYCT1, RP11-307L3.2, MYL12AP1, RPL11P5,
AC013470.8, PDGFD, SLC25A6P2, RPL17P2, MTND4LP1, RASIP1, TPT1P2, RP11-438P9.2, RP11-193E15.4, RPLP0P7, BDH2P1, RPS27AP1, UBA52P3, RP11-218F4.2, RPL27AP8, RBMX2P5, RP11-3K16.1, RP11-114F3.2, ARF4P1, PGDP1, IFITM9P, RPS26P11, RPL35P9, RP11-454P7.1, RP11-259P15.4,
ARPC3P5, RPL12P34, RP11-439I14.1, RPS26P54, AC068522.4, CTB-47B8.1, RP11-123J14.1, IGSF23, RP11-606P2.1, HTR1B, RP11-173E2.1, ERP29P1, RP1-181J22.1, RPL34P27, SPATA3, UBE2D3P1, FTLP2, CTD-2587H24.1, RP13-258O15.1, RP11-166B14.1, SLC25A5P2, MMP1, RPL21P103, AMD1P2, HNRNPA1P24,
RP11-1099M24.8, RP11-255I10.1, RP11-336N8.3, RP11-467I20.3, EIF1P3, RP11-3D23.1, RP11-73B8.1, HSPA8P20, PSG9, RPL31P63, RPL3P11, ATP5MC2P4, RP11-316E14.2, CD93, RPL5P28, RP11-686D22.7, EFEMP1, AC012065.5, RP11-864G5.1, RP11-335F8.2, TUBBP9, RP11-84H6.1, ZNF705D, RPL35AP21, FDPSP5,
RP11-696L21.2, TM4SF18, RP11-713C19.2, PMP22, RP11-1018J11.1, RP11-407P2.1, RPL21P67, GAPDHP14, RPL7P12, RP11-941H19.2, ITGB3, BTF3P13, RPL34P18, TOMM20P4, EIF3LP1, HMGB1P13, RP11-346C16.4, GAPDHP76, GAPDHP31, PRR29, CTD-2228K2.2, EIF4A2P4, RPL3P10, PSMC1P9, RPL13AP23,
RP11-715J22.1, RP11-30K9.1, AC002069.5, AC002310.17, RP1-249H1.3, EIF4A1P9, ESM1, GS1-44D20.1, AP000797.1, HNRNPA1P23, YWHAZP2, AC097711.1, HMGB1P26, RPL23AP75, ELOCP2, RP4-792G4.3, RPL5P25, TM6SF1, RPSAP7, RPL3P5, GNG11, ADGRF5P2, RP11-248J23.5, HNRNPA1P71, RPL7P49,
RPL15P2, HMGB3P5, RPS4XP20, RPS15AP38, GS1-21A4.2, NDUFB4P12, RPLP1P13, NPM1P32, ZNF705G, RPL31P35, PHOX2A, RPL7P38, GAPDHP28, RP11-435F17.1, RP11-449L13.2, H3C9P, MCAM, LSM3P2, RP1-228H13.1, RPL21P132, RPL21P127, RPL36AP40, RPL21P65, HNRNPA3P7, RPL9P2,
CTD-2515H24.1, RPL7P13, DNAJB5P1, RPL12P35, GPATCH11P1, SETP4, RPL17P43, PPIAP15, RPL36AP21, RP11-157F20.1, EIF3LP2, RPL12P8, LA16C-360H6.2, AC013429.5, RP1-127B20.4, ADAMTS10, FCGRT, RP11-123M21.2, KDR, RP11-325E14.2, RPL10AP5, RPL5P6, RP11-324H7.1, AP000357.4, ST13P19,
AC008694.2, LYVE1, RPL17P26, AC098824.6, HNRNPA1P56, RP1-292B18.1, RPL21P2, BTF3P10, HMGB1P4, NOP56P1, RPL35P1, ANXA2P2, RP11-745A24.2, RPS3AP49, ANGPT2, RPL21P39, RP11-209A2.1, AC073072.7, RPL12P41, RP11-761B3.1, RPL21P11, RPL7P59, AC111155.1, RPL7P24, GAPDHP66,
LCN6, DNAJA1P2, ESAM, PROS2P, RP11-680H20.1, RPL14P3, RPL21P4, B2M, AC079834.1, RP11-561B11.1, RP5-1009N12.1, RP3-375P9.2, NPM1P31, GMFG, CLEC1A, XXBAC-BPG248L24.12, RPL21P111, TSPAN11, ATP5F1AP3, RP11-129B9.1, RP11-9D8.1, PTGES3P3, RPSAP63, RPL19P21, RGS4,
RPS4XP3, CTD-2267D19.4, CTA-963H5.5, TMEM204, LRRC43, TMEM71, RPL21P120, RPL35P4, RPL17P33, RP11-104G3.7, RPL9P18, AC010677.5, CTD-2161E19.1, RP11-274E7.2, C19orf38, RPS15AP24, RSU1P1, RPL7P33, VAMP5, RP11-219G10.1, EIF4A2P3, RPL5P32, NPFF, EEF1B2P1, HBA2

Transcription factor: SOX18 (SRY-box transcription factor 18)
